Transcription factor: ATF2 (activating transcription factor 2)
Organism: Homo sapiens
Source: TFLink, small-scale evidence

Targets (56):
- ACE (angiotensin I converting enzyme): inferred by curator [TRED]; PMID 17202159
- APOC3 (apolipoprotein C3): inferred by curator [TRED, TRRUST]; PMID 17202159, 29087512, 9760243
- ATF2 (activating transcription factor 2): chromatin immunoprecipitation assay, inferred by curator [GTRD, TRED]; PMID 27924024, 17202159
- ATF3 (activating transcription factor 3): chromatin immunoprecipitation assay, electrophoretic mobility shift assay, inferred by curator [GTRD, HTRI, IntAct_via_DoRothEA, TRED, TRRUST]; PMID 22439931, 20581861, 24234451, 10979959, 8576171, 27924024 and 3 more
- CCNA1 (cyclin A1): inferred by curator [TRED]; PMID 17202159
- CCND1 (cyclin D1): chromatin immunoprecipitation assay, inferred by curator [GTRD, ReMap, TRED, TRRUST]; PMID 29126285, 10464245, 10915780, 27924024, 17202159, 29087512
- CDKN1A (cyclin dependent kinase inhibitor 1A): chromatin immunoprecipitation assay, inferred by curator [GTRD, TRED, TRRUST]; PMID 17202159, 10506225, 29087512, 27924024
- CDKN2A (cyclin dependent kinase inhibitor 2A): chromatin immunoprecipitation assay, inferred by curator [IntAct_via_DoRothEA, ReMap]; PMID 22439931, 29126285, 24234451
- CGA (glycoprotein hormones, alpha polypeptide): chromatin immunoprecipitation assay, inferred by curator [GTRD, TRED]; PMID 27924024, 17202159
- CYP11B1 (cytochrome P450 family 11 subfamily B member 1): chromatin immunoprecipitation assay, inferred by curator [GTRD, TRED, TRRUST]; PMID 11196473, 11014212, 27924024, 17202159, 29087512
- CYP11B2 (cytochrome P450 family 11 subfamily B member 2): inferred by curator [KEGG_via_DoRothEA, TRED, TRRUST]; PMID 17202159, 11196473, 29087512, 27899662
- DDIT3 (DNA damage inducible transcript 3): chromatin immunoprecipitation assay, inferred by curator [FANTOM4_via_DoRothEA, GTRD, ReMap]; PMID 10982836, 29126285, 27924024, 20211142
- DUSP1 (dual specificity phosphatase 1): chromatin immunoprecipitation assay, inferred by curator [GTRD, IntAct_via_DoRothEA, ReMap, TRRUST]; PMID 22439931, 29126285, 24234451, 17681939, 27924024, 29087512
- DUSP10 (dual specificity phosphatase 10): chromatin immunoprecipitation assay, inferred by curator [GTRD, ReMap, TRRUST]; PMID 17681939, 29087512, 29126285, 27924024
- EGR1 (early growth response 1): chromatin immunoprecipitation assay, inferred by curator [GTRD, IntAct_via_DoRothEA, ReMap]; PMID 22439931, 29126285, 27924024, 24234451
- FAS (Fas cell surface death receptor): chromatin immunoprecipitation assay, inferred by curator [GTRD, TRRUST]; PMID 27924024, 29087512, 19670268
- FASLG (Fas ligand): inferred by curator [TRRUST]; PMID 29087512, 9710625, 19670268
- FASN (fatty acid synthase): chromatin immunoprecipitation assay, inferred by curator [GTRD, ReMap, TRRUST]; PMID 27924024, 29087512, 29126285, 19670268
- FN1 (fibronectin 1): chromatin immunoprecipitation assay, inferred by curator [GTRD, ReMap, TRED, TRRUST]; PMID 29126285, 10471826, 27924024, 17202159, 29087512
- FOS (Fos proto-oncogene, AP-1 transcription factor subunit): chromatin immunoprecipitation assay, inferred by curator [GTRD, IntAct_via_DoRothEA, KEGG_via_DoRothEA, ReMap, TRED]; PMID 22439931, 29126285, 24234451, 27899662, 27924024, 17202159
- HFE (homeostatic iron regulator): chromatin immunoprecipitation assay, inferred by curator [GTRD, TRED]; PMID 27924024, 17202159
- HLA-E (major histocompatibility complex, class I, E): inferred by curator [TRED]; PMID 17202159
- HLA-F (major histocompatibility complex, class I, F): inferred by curator [TRED]; PMID 17202159
- HLA-G (major histocompatibility complex, class I, G): inferred by curator [TRED]; PMID 17202159
- IFNB1 (interferon beta 1): inferred by curator [TRED, TRRUST]; PMID 17496231, 17202159, 29087512, 10848607
- IFNG (interferon gamma): chromatin immunoprecipitation assay, electrophoretic mobility shift assay, inferred by curator [HTRI, ReMap, TRED, TRRUST]; PMID 29126285, 20304822, 18641343, 12836278, 20006311, 17202159 and 2 more
- IMPDH2 (inosine monophosphate dehydrogenase 2): chromatin immunoprecipitation assay, inferred by curator [GTRD, ReMap, TRED, TRRUST]; PMID 29126285, 27924024, 9278455, 17202159, 29087512
- INS (insulin): inferred by curator [KEGG_via_DoRothEA, TRED, TRRUST]; PMID 27899662, 21278380, 17202159, 29087512, 10909971
- ITGB8 (integrin subunit beta 8): chromatin immunoprecipitation assay, inferred by curator [GTRD, ReMap, TRRUST]; PMID 29087512, 29126285, 27924024, 21878622
- JUN (Jun proto-oncogene, AP-1 transcription factor subunit): chromatin immunoprecipitation assay, inferred by curator [GTRD, ReMap, TRED, TRRUST]; PMID 29126285, 9502786, 27924024, 17202159, 29087512
- KAT5 (lysine acetyltransferase 5): chromatin immunoprecipitation assay, inferred by curator [GTRD, ReMap, TRRUST]; PMID 29126285, 29087512, 18397884, 27924024
- MAP3K1 (mitogen-activated protein kinase kinase kinase 1): chromatin immunoprecipitation assay, inferred by curator [ReMap, TRRUST]; PMID 29126285, 29087512, 9710625
- MEIS2 (Meis homeobox 2): inferred by curator [IntAct_via_DoRothEA]; PMID 22439931, 24234451
- MMP2 (matrix metallopeptidase 2): inferred by curator [TFe_via_DoRothEA, TRRUST]; PMID 17258390, 17079470, 29087512, 22458515
- NANOS3 (nanos C2HC-type zinc finger 3): chromatin immunoprecipitation assay, inferred by curator [GTRD, ReMap, TRRUST]; PMID 29087512, 16497991, 29126285, 27924024
- NOS3 (nitric oxide synthase 3): chromatin immunoprecipitation assay, electrophoretic mobility shift assay, inferred by curator [GTRD, HTRI, TRRUST]; PMID 22900683, 16497991, 29087512, 27924024
- NR4A2 (nuclear receptor subfamily 4 group A member 2): chromatin immunoprecipitation assay, inferred by curator [FANTOM4_via_DoRothEA, GTRD, ReMap, TRED]; PMID 29126285, 20211142, 12114266, 27924024, 17202159
- NT5E (5'-nucleotidase ecto): chromatin immunoprecipitation assay, inferred by curator [ReMap, TRED]; PMID 29126285, 17202159
- NUPR1 (nuclear protein 1, transcriptional regulator): chromatin immunoprecipitation assay, inferred by curator [GTRD, IntAct_via_DoRothEA]; PMID 22439931, 27924024, 24234451
- PCK1 (phosphoenolpyruvate carboxykinase 1): chromatin immunoprecipitation assay, inferred by curator [GTRD, KEGG_via_DoRothEA, TRED, TRRUST]; PMID 27899662, 12453892, 27924024, 17202159, 29087512
- PCK2 (phosphoenolpyruvate carboxykinase 2, mitochondrial): chromatin immunoprecipitation assay, inferred by curator [GTRD, KEGG_via_DoRothEA, TRRUST]; PMID 29087512, 27899662, 27924024, 11042264
- PENK (proenkephalin): inferred by curator [TRED]; PMID 17202159
- PLA2G4A (phospholipase A2 group IVA): inferred by curator [IntAct_via_DoRothEA]; PMID 24234451, 24069158
- PLAT (plasminogen activator, tissue type): chromatin immunoprecipitation assay, inferred by curator [GTRD, ReMap, TRED, TRRUST]; PMID 29126285, 8647095, 27924024, 17202159, 29087512
- PLAU (plasminogen activator, urokinase): chromatin immunoprecipitation assay, inferred by curator [GTRD, ReMap, TRRUST]; PMID 10454570, 29087512, 29126285, 27924024
- POLB (DNA polymerase beta): chromatin immunoprecipitation assay, inferred by curator [GTRD, ReMap, TRRUST]; PMID 10518804, 29087512, 29126285, 27924024
- PTGS2 (prostaglandin-endoperoxide synthase 2): inferred by curator [HTRI, TRED, TRRUST]; PMID 11278336, 12057991, 17202159, 29087512, 22900683
- RB1 (RB transcriptional corepressor 1): chromatin immunoprecipitation assay, inferred by curator [FANTOM4_via_DoRothEA, GTRD, ORegAnno, ReMap, TRED]; PMID 29126285, 8119953, 26578589, 20211142, 15618023, 27924024 and 1 more
- RELA (RELA proto-oncogene, NF-kB subunit): chromatin immunoprecipitation assay, inferred by curator [GTRD, ReMap, TRRUST]; PMID 29126285, 29087512, 21350211, 27924024
- RETN (resistin): inferred by curator [TRRUST]; PMID 29087512, 20360975
- SELE (selectin E): inferred by curator [TRED]; PMID 17202159
- ST3GAL5 (ST3 beta-galactoside alpha-2,3-sialyltransferase 5): chromatin immunoprecipitation assay, inferred by curator [GTRD, TRRUST]; PMID 27924024, 29087512, 21699754
- TGFB2 (transforming growth factor beta 2): chromatin immunoprecipitation assay, inferred by curator [ReMap, TRED, TRRUST]; PMID 17202159, 29087512, 29126285, 1400310
- TMPRSS11D (transmembrane serine protease 11D): inferred by curator [TRRUST]; PMID 29087512, 18397884
- TNF (tumor necrosis factor): chromatin immunoprecipitation assay, inferred by curator [GTRD, ReMap, TRED, TRRUST]; PMID 10748079, 29126285, 10688670, 20068037, 27924024, 10913190 and 2 more
- VIP (vasoactive intestinal peptide): inferred by curator [TRED]; PMID 17202159
